Curated Gene Ontology annotations of one organism
Evidence codes: ISS sequence or structural similarity

mitochondrial inner membrane (cellular component, GO:0005743)
- MT-ND4L (NADH-ubiquinone oxidoreductase chain 4L): located in, ISS
- MT-CYB (Cytochrome b): located in, ISS

respiratory chain complex I (cellular component, GO:0045271)
- MT-ND4L: part of, ISS

NADH dehydrogenase (ubiquinone) activity (molecular function, GO:0008137)
- MT-ND4L: enables, ISS

Organism: Lepilemur sahamalaza
